Organism: Gallus gallus
Source: Gene Ontology annotations
Aspect: molecular function
Evidence codes: IEA electronic annotation

Genes annotated directly (1):
- HDHD3 (haloacid dehalogenase like hydrolase domain containing 3): enables, IEA

GO term: porphobilinogen synthase activity
Catalysis of the reaction: 2 5-aminolevulinate = 2 H2O + H+ + porphobilinogen.
Identifier: GO:0004655
Synonyms: aminolevulinate dehydratase activity; delta-aminolevulinic acid dehydratase activity
Parent terms: is a hydro-lyase activity
